Gene list: Staphylococcus aureus infection
Species: Homo sapiens
Database: Enrichr library DisGeNET
Set type: genes associated with a disease
Resource: https://www.disgenet.org

Genes (28):
- ACE (angiotensin I converting enzyme)
- APOB (apolipoprotein B)
- ATG16L1 (autophagy related 16 like 1)
- CD36 (CD36 molecule (CD36 blood group))
- CSF3 (colony stimulating factor 3)
- CXCL8 (C-X-C motif chemokine ligand 8)
- DUSP3 (dual specificity phosphatase 3)
- FN1 (fibronectin 1)
- FOXO1 (forkhead box O1)
- GFAP (glial fibrillary acidic protein)
- HIF1A (hypoxia inducible factor 1 subunit alpha)
- IFNB1 (interferon beta 1)
- MDK (midkine)
- NFKB1 (nuclear factor kappa B subunit 1)
- NGF (nerve growth factor)
- NLRP3 (NLR family pyrin domain containing 3)
- NOD2 (nucleotide binding oligomerization domain containing 2)
- OLFM4 (olfactomedin 4)
- PDE4B (phosphodiesterase 4B)
- PLA2G1B (phospholipase A2 group IB)
- PLF (Pulmonary function)
- PRH2 (proline rich protein HaeIII subfamily 2)
- PSME3 (proteasome activator subunit 3)
- SALL1 (spalt like transcription factor 1)
- SETD2 (SET domain containing 2, histone lysine methyltransferase)
- TLR2 (toll like receptor 2)
- TMEM59 (transmembrane protein 59)
- ZC3H12A (zinc finger CCCH-type containing 12A)
